Transcription factor: ZNF300 (zinc finger protein 300)
Species: Homo sapiens
Database: ChEA3 tissue library, osteoblast
Content: genes co-expressed with the factor in samples of this tissue

Co-expressed genes (300):
RIMKLB EXOG PRP4K MYSM1 ZNF662 FBXO11 ZBED5 RP11-762H8.2 PLEKHG4 TSSK4 BTN2A3P C21orf140 U2SURP PAXBP1 PRKD3 YTHDC2 OGA OTUD4 AUTS2 ZFP3 VPS36 ATAT1 OR2C3 RALGAPB HNRNPDL
NR2C1 DAG1 RANBP9 DSTNP1 FOXJ2 LATS1 IGLV5-52 AFAP1 TEAD1 SPTAN1 ETAA1 ADNP SON ANXA9 DDX5 FNBP4 ZNF502 NKTR TLCD4-RWDD3 STIM2 FKTN TRMT13 ZNF655 LANCL1 THOC1
METTL4 CCNT2 ZNF10 AC087350.1 WIPF2 CTD-2010I16.1 KRAS RP11-295P9.13 SRSF11 MTHFD1L ZFP28 ZKSCAN8P1 ZFP62 PPP3CB PPIEL RAB14 AC005077.14 NHSL2 ABI2 IPO8 VDAC1P8 CRYZP1 UBXN4 PGAP1 RAPH1
ELOCP19 LIMA1 CCDC39 SLC4A4 TLR5 NOD1 RP11-110I1.5 PAFAH1B1 RBM26 GLT8D1 NEO1 WASF2 SPIN3 PITPNB CTC-493P15.2 FOXJ3 SCAF8 CLIC4 ZNF664 NIPBL MFAP5 KIF28P ZNF318 RPL23P2 BMPR2
ZNF558 GPR107 CMKLR1 PIGK ZNF354C ZNF418 METTL14 SGMS2 ZNF449 SLC38A2 TGFBR1 OCLM LRRC39 KIAA0232 VN1R83P RAB30 DLX6 RP11-521C10.1 TSTD2 RP11-585F1.6 USP25 AKAP11 RP11-242D8.2 ZNF441 TARBP1
RP11-537E18.1 PARVA FHIP2A GTF2I ZNF135 CTD-2623N2.3 XPO1 SUN1 LGR4 PLCD4 SLC9A5 FAR1 HCG9P5 RP3-468K18.6 ZNF852 RP11-508N22.9 PRDX1P1 SIPA1L1 PRPF39 UBTD2 XPNPEP1 RBP5 PHLPP2 ADD3 ZMYND11
QSER1 TIA1 RP11-724O16.1 HMGB3P20 CROT ZNF300P1 PTPN21 GLIS2 FAM86MP IKZF5 ZNF501 CGGBP1 MARCHF1 NAPEPLD ZNF454 CRYGS OVGP1 ANAPC4 SMC5 KANSL3 PER3 MN1 B3GAT2 NR2C2 FAN1
DCAF17 LPGAT1 BACE1 TBC1D3P5 C2CD5 NSD3 FZD7 SLC12A1 MARCHF7 SYT11 RAF1 CMTR2 MID1 ELP1 DESI2 MTMR11 SAXO4 CIART GON4L GOLGA8A SESTD1 TIGD7 SAXO6 PP2D1 ZNF334
MDGA1 FHL2 MMGT1 ZC3H12B PRKAA1 USP48 GALNT1 FLRT3 CTNNA1 NGEF CEP290 IFITM10 WDR35 RP11-667M19.9 ZNF34 POGZ ZKSCAN8 KCND3 RP11-242D8.3 DCAF8 SLC9A6 RFX3 ADAT2 COL8A2 SCAF11
CR2 LRSAM1 ZDHHC17 DNAH10OS THAP12 PCDHGA2 EBF3 RABGEF1 PDIK1L RP11-419C5.2 ZFP37 ABCD3 ATP11A HEG1 BTAF1 SP1 MSANTD2 ABLIM1 TMX3 KLRA1P CH17-258A22.4 MDFIC SLC23A1 RP11-454L9.2 RGL4
RP1-290F12.3 HEATR6 SLC35F4 CILK1 ZNF248 BMS1P3 FAM20B CRY1 C22orf23 CCN2 RP11-536L3.4 NHS AC009120.3 SLC26A5 UBE2FP3 RP11-295K3.1 RNF38 CRTC3 TOP2B NPR3 ATF7 ZNF189 TRABD2B ATXN7 MAN2A2
RP3-425C14.6 TJP1 GPCPD1 VCAN AC016577.1 POLG2 ZBED3 ZNF45 PJVK SOS1 ANKRD61 TEX56P PPP4R1L UHRF2 ZNF592 SMARCAD1 KIF3A MYO6 OSBPL7 OR10AE1P SECISBP2 EPB41L2 PEX1 AMMECR1L FBN1
